# GTF2IRD2 (GTF2I repeat domain containing 2)

Organism: Homo sapiens
Source: ChEA3 tissue library, skin
Content: genes co-expressed with the factor in samples of this tissue

Co-expressed genes (300):
DACT3, C5AR2, TSLIG3C, ZNF713, RASGRP3, ZNF556, CA5A, SAG, ZNF793, TRIM73, SCIMP, ZBTB8B, HCAR1, ZNF554, AP4S1, PDZD7, IL12RB1, C2orf92, CTD-2521M24.4, ZNF383, NPFFR1, RP11-307A17.2, MEFV, RBM22P2, RP11-169L17.3,
FCAR, NIBAN3, SLC35E3, ZNF506, CATSPERG, MPLKIP, SSTR2, IZUMO2, WDR31, ZNF382, CEACAM22P, ADGRD2, CYP1A2, SPIB, MRPS17P1, DIRAS2, USHBP1, C2orf81, ZNF674, KIF6, LRRC74B, SLC19A3, LRMDA, TMEM213, FRRS1L,
PKD1L2, MORN3, CHST12, SLC26A8, RP11-551L14.4, CAPS, CTC-281F24.3, SLC11A1, RHBG, TMEM266, ZNF169, ZNF785, F2RL3, OLA1P3, SPACA6, HAMP, ATP1A4, CTCFL, CTRC, HINFP, ZNF844, PPP5D1P, RPLP0P2, RP11-286N22.8, WDR97,
NUGGC, TPTE2P2, SULT2A1, TCF23, A1BG, PTGES3L, ZNF774, ABHD1, PLEKHD1, CLN3, TMEM145, LAIR1, RP11-111M22.2, AC073065.3, NCMAP, FAM227A, PRAM1, TLCD2, TMEM105, NLRP12, KIR3DX1, ACBD7, ZBTB8A, BCL2L14, KCNG4,
LILRB1, MCF2L2, RPS6KA5, ASB18, GALR1, ZNF891, ZNF665, NSRP1, AP006285.1, AP006285.2, FFAR4, SPIRE2, PDE4C, ZNF396, RP11-15G8.1, C5AR1, IYD, RP11-124D2.7, C8orf34, CTB-134H23.3, DAND5, RASGRP4, SLC25A16, ZNF766, ZNF283,
NMNAT1, MAPT, ST18, AC111200.2, PABIR3, FBXW10, MRLN, METTL2B, AC156455.2, CLNK, ZNF716, KLB, LY9, RP11-346I3.2, CD22, WHAMMP2, ZC3H12D, TMEM236, ABCC6, SPN, EFCAB12, CFAP74, CABP4, RP11-44F14.1, GATD1,
CATSPERB, ELOCP33, AC110926.4, MTCO1P25, SLC36A2, MYT1L, CHRNA7, FFAR2, RP11-586D19.1, STMND1, SLC28A2, MOBP, AC016712.1, CRX, GFI1B, MYH7B, USP8, SMIM31, LRTOMT, YWHAQP5, SIGLEC10, IGHVII-20-3, ZDHHC24, CCDC30, CFAP92,
FBXL18, LRRC57, SVOP, RP11-570L14.1, CFAP97D1, LINC03042, KCNK3, SLC14A2, SLC27A5, AL645728.1, ZNF26, CASP16P, ORAI2, EML6, HMGB1P8, SCAND2P, SLC13A5, FAM153CP, TMEM192, RP11-44D5.1, RP11-77H9.1, RP11-583F2.1, CNKSR3, PTCHD1, OPA3,
LRRD1, PRR19, CDH17, RP11-270M14.1, MAP4K1, TMEM106A, YIPF4, ZNF843, FAM221A, BCAS4, CCNB3P1, CRYBB2P1, NKAP, UBE2Q2P1, ZNF835, ODCP, PSPN, IGHVII-30-43, E2F3P2, RP11-1348G14.1, RP11-624J6.2, TERB1, RP5-1000K24.2, SLC5A5, NWD1,
GTF2IRD2B, TOGARAM2, CATIP, HYPK, SLC60A2, VENTXP4, PNLIPRP1, TTC16, SCN3B, P2RX5-TAX1BP3, ZNF101, RNFT2, DAPK2, PLA2G4C, RP11-52B19.10, CMB9-22P13.1, TMC2, ACOT11, EFCAB11, AP3B2, MSH5, GPR82, PKD2L2, EYS, RP11-153M7.3,
NIM1K, SERPINA10, TNFSF14, CDC20B, SCLY, IZUMO1, ZIM3, SPMIP5, C15orf40, MBD5, ZNF8, WNT9B, KCNA7, BCL2L15, C4BPB, GOLGA8R, RP11-231P20.2, ZNF208, RP4-701O16.5, PDCD6IPP2, GUSBP3, RP11-58E21.1, MYCBPAP, SPATA6L, BNIP3P28,
CDH18, AC009967.3, BNIP3P37, PYHIN1, FN3K, CTB-159G17.3, RP11-229P13.2, AGBL4, DHODH, LRCH3, CCDC198, RPS6P20, RP11-347C12.3, RP1-217P22.2, DRC8, CDKL5, RPL29P25, SLAMF6, ZBTB25, TMEM78, KRTAP9-6, SRARP, CPAMD8, AC005086.2, SLC47A1
